# hair cell differentiation

Organism: Xenopus tropicalis
Source: Gene Ontology annotations
Aspect: biological process
Evidence codes: IEA electronic annotation

The process in which a relatively unspecialized cell acquires specialized features of a hair cell.

Genes annotated directly (2):
- celsr2 (cadherin EGF LAG seven-pass G-type receptor 2): acts upstream of or within, IEA
- ercc2 (excision repair cross-complementation group 2): acts upstream of or within, IEA

Further genes annotated to more specific terms (7):
- jag1 (jagged 1)
- myo6 (myosin VI)
- pdzd7 (PDZ domain containing 7)
- tmem132e (transmembrane protein 132E)
- trrap (transformation/transcription domain-associated protein)
- ush1c (USH1 protein network component harmonin)
- whrn (whirlin)

Identifier: GO:0035315
Parent terms: is a epidermal cell differentiation; is a neuron differentiation
Child terms with annotated genes: inner ear auditory receptor cell differentiation (5); neuromast hair cell differentiation (2)
